# protein glycosylation

Organism: Homo sapiens
Source: miEAA, miRPathDB GO Biological process mature

microRNAs (5):
- hsa-miR-146a-5p
- hsa-miR-146b-5p
- hsa-miR-26a-5p
- hsa-miR-424-3p
- hsa-miR-548ad-3p
